3-beta-hydroxysteroid dehydrogenase [NAD(P)+]/C4-decarboxylase activity
Mus musculus, Gene Ontology annotations

Catalysis of the reaction: a 3-beta-hydroxysteroid-4-alpha-carboxylate + NADP+ = a 3-oxosteroid + CO2 + NADPH.

Identifier: GO:0000252
Synonyms: 3beta-hydroxy-4beta-methyl-5alpha-cholest-7-ene-4alpha-carboxylate:NAD(P)+ 3-oxidoreductase (decarboxylating); C-3 sterol dehydrogenase (C-4 sterol decarboxylase) activity
Parent terms: is a steroid dehydrogenase activity, acting on the CH-OH group of donors, NAD or NADP as acceptor
Child terms with annotated genes: 3-beta-hydroxysteroid dehydrogenase (NAD+)/C4-decarboxylase activity (1)
Aspect: molecular function
Evidence codes: EXP inferred from experiment; IEA electronic annotation; IMP mutant phenotype; ISO sequence orthology

Genes annotated directly (1):
- Nsdhl (NAD(P) dependent steroid dehydrogenase-like): enables, IMP (part of cholesterol biosynthetic process) PMID:10369263; IMP (part of zymosterol biosynthetic process) PMID:10369263; EXP PMID:14567972; IMP (part of zymosterol biosynthetic process) PMID:23125191; 2 more
